Organism: Caenorhabditis elegans
Source: WormEnrichr library RNAi Phenotypes WormBase 2018
Set type: genes associated with a phenotype

Genes (72):
- apn-1 (Apurinic-apyrimidinic endonuclease)
- C30G7.5 (G-protein coupled receptors family 1 profile domain-containing protein)
- ccnk-1 (Cyclin-like domain-containing protein)
- cdc-14 (Tyrosine-protein phosphatase cdc-14)
- cdc-5L (Cell division cycle 5-like protein)
- cdk-11.1 (Cyclin-dependent kinase 11.1)
- ctf-18 (AAA+ ATPase domain-containing protein)
- cul-1 (Cullin-1)
- cul-5 (Cullin-5)
- cul-6 (Cullin-6)
- dcs-1 (5'-(N(7)-methyl 5'-triphosphoguanosine)-;m7GpppX diphosphatase)
- dli-1 (Dynein light intermediate chain)
- dnj-15 (J domain-containing protein)
- dnj-25 (J domain-containing protein)
- dog-1 (Helicase ATP-binding domain-containing protein)
- dyf-2 (WD repeat-containing protein dyf-2)
- efl-3 (Transcription factor efl-3)
- F14F9.5 (uncharacterized protein)
- F19G12.2 (pseudo)
- grld-1 (RRM domain-containing protein)
- gtbp-1 (Ras GTPase-activating protein-binding protein gtbp-1)
- H14A12.3 (Protein rogdi homolog)
- hda-1 (Histone deacetylase 1)
- hda-11 (Histone deacetylase 11)
- hda-2 (Putative histone deacetylase 2)
- hda-3 (Histone deacetylase)
- hil-1 (Histone H1.X)
- his-71 (Histone H3.3 type 1)
- hpr-17 (uncharacterized protein)
- jhdm-1 (JmjC domain-containing histone demethylation protein 1)
- jmjd-5 (JmjC domain-containing protein 5;N-acetyltransferase domain-containing protein)
- lin-61 (Protein lin-61)
- mlh-1 (DNA mismatch repair protein S5 domain-containing protein)
- mmad-1 (Methylmalonic aciduria and homocystinuria type D homolog, mitochondrial)
- mrps-30 (Mitochondrial Ribosomal Protein, Small)
- mrt-2 (Cell cycle checkpoint protein RAD1 homolog mrt-2)
- msh-2 (DNA mismatch repair proteins mutS family domain-containing protein)
- msh-6 (DNA mismatch repair protein)
- nol-9 (Polynucleotide 5'-hydroxyl-kinase nol-9)
- parp-1 (Poly)
- pms-2 (Mismatch repair endonuclease PMS2)
- prmt-5 (Protein arginine N-methyltransferase 5)
- R03D7.2 (DNA2/NAM7 helicase-like C-terminal domain-containing protein)
- R06F6.8 (Guanine nucleotide exchange factor subunit R06F6.8)
- rcq-5 (ATP-dependent DNA helicase)
- rev-1 (DNA repair protein REV1)
- rfc-1 (Replication factor C subunit 1)
- rfc-3 (Replication factor C subunit 3)
- rpa-2 (Replication protein A C-terminal domain-containing protein)
- saeg-2 (Suppressor of activated egl-4 protein 2)
- set-25 (Histone-lysine N-methyltransferase set-25)
- set-26 (Histone-lysine N-methyltransferase set-26)
- set-8 (SET domain-containing protein)
- set-9 (Histone-lysine N-methyltransferase set-9)
- sin-3 (Paired amphipathic helix protein sin-3)
- sir-2.2 (NAD-dependent protein deacylase sir-2.2)
- skr-15 (Skp1-related protein)
- srxa-6 (Serpentine Receptor, class T)
- swsn-7 (ARID domain-containing protein;SWI/SNF chromatin remodeling complex subunit swsn-7)
- T05A12.4 (RING-type domain-containing protein)
- T28D6.4 (Nephrocystin 3-like N-terminal domain-containing protein)
- trpp-11 (Foie-gras_1 domain-containing protein;TRAPP II complex TRAPPC10 C-terminal domain-containing protein;Trafficking protein particle complex subunit 11 domain-containing protein)
- ttc-39B (Tetratricopeptide repeat protein ttc-39B)
- tut-1 (Cytoplasmic tRNA 2-thiolation protein 1)
- ung-1 (Uracil-DNA glycosylase)
- Y111B2A.1 (Protein kinase domain-containing protein)
- Y111B2A.12 (WD_REPEATS_REGION domain-containing protein)
- Y39A3CL.3 (C4-dicarboxylate ABC transporter)
- Y39A3CL.4 (TLDc domain-containing protein)
- Y56A3A.30 (SP-RING-type domain-containing protein)
- Y56A3A.33 (Exonuclease domain-containing protein)
- Y71F9AL.2 (Protein kinase domain-containing protein)

Gene list: spontaneous mutation rate increased WBPhenotype:0000228
